Organism: Homo sapiens
Source: Enrichr library Rummagene kinases
Set type: gene sets mined from supplementary tables of open-access papers
Resource: https://rummagene.com/

Genes (65):
ARID5A, B4GALT6, BRIX1, BYSL, CCND1, CHSY1, DDX21, DUSP4, DUSP6, EGR1, ELOVL6, ETV1, ETV4, ETV5, FOS, FOSL1, GEMIN4, GNL3, GPR3, GTPBP4, HMGA2, HYDIN, IER3, KIR2DL1, KIR2DL2,
KIR2DL3, KIR2DL4, KIR2DL5A, KIR2DL5B, KIR2DP1, KIR2DS1, KIR2DS2, KIR2DS3, KIR2DS4, KIR2DS5, KIR3DL1, KIR3DL2, KIR3DL3, KIR3DP1, KIR3DS1, LIF, MAFF, MAP2K3, NOP16, PHLDA2, PLK3, POLR1C, POLR1G, POLR3G, PPAN,
PPAN-P2RY11, PPAT, PYCR3, RRS1, SEMA6A, SH2B3, SLC1A5, SLC4A7, SPRED2, SPRY2, SPRY4, TNC, TNFRSF12A, WDR3, YRDC

Gene set: PMC9915673-media-1.xlsx-MEK Dependent genes-Pratilas Et Al PNAS 2009 MAP2K7
Study: PMC9915673
